Set: Hepatitis C virus genotype 3 NS3
Species: Homo sapiens
Database: Enrichr library Virus-Host PPI P-HIPSTer 2020
Set type: human proteins that interact, or are predicted to interact, with a virus or viral protein
Resource: http://phipster.org/

Genes (43):
- DNAJC14 (DnaJ heat shock protein family (Hsp40) member C14)
- APP (amyloid beta precursor protein)
- VARS1 (valyl-tRNA synthetase 1)
- TERF1 (telomeric repeat binding factor 1)
- AHCY (adenosylhomocysteinase)
- TARS1 (threonyl-tRNA synthetase 1)
- YWHAQ (tyrosine 3-monooxygenase/tryptophan 5-monooxygenase activation protein theta)
- CSNK2A1 (casein kinase 2 alpha 1)
- VCAM1 (vascular cell adhesion molecule 1)
- CUL3 (cullin 3)
- ITGA4 (integrin subunit alpha 4)
- SQSTM1 (sequestosome 1)
- ATM (ATM serine/threonine kinase)
- DHX9 (DExH-box helicase 9)
- ELAVL1 (ELAV like RNA binding protein 1)
- VCP (valosin containing protein)
- RBL2 (RB transcriptional corepressor like 2)
- GRB2 (growth factor receptor bound protein 2)
- CD8A (CD8 subunit alpha)
- YWHAE (tyrosine 3-monooxygenase/tryptophan 5-monooxygenase activation protein epsilon)
- TAP2 (transporter 2, ATP binding cassette subfamily B member)
- SRC (SRC proto-oncogene, non-receptor tyrosine kinase)
- EP300 (EP300 lysine acetyltransferase)
- DDX3X (DEAD-box helicase 3 X-linked)
- LILRB1 (leukocyte immunoglobulin like receptor B1)
- F2 (coagulation factor II, thrombin)
- RBL1 (RB transcriptional corepressor like 1)
- NPM1 (nucleophosmin 1)
- STAT1 (signal transducer and activator of transcription 1)
- FN1 (fibronectin 1)
- YWHAZ (tyrosine 3-monooxygenase/tryptophan 5-monooxygenase activation protein zeta)
- SUMO2 (small ubiquitin like modifier 2)
- RB1 (RB transcriptional corepressor 1)
- HSPA4 (heat shock protein family A (Hsp70) member 4)
- YWHAB (tyrosine 3-monooxygenase/tryptophan 5-monooxygenase activation protein beta)
- BAG3 (BAG cochaperone 3)
- PFAS (phosphoribosylformylglycinamidine synthase)
- SFN (stratifin)
- STAT3 (signal transducer and activator of transcription 3)
- TERF2 (telomeric repeat binding factor 2)
- YWHAH (tyrosine 3-monooxygenase/tryptophan 5-monooxygenase activation protein eta)
- BRCA1 (BRCA1 DNA repair associated)
- YWHAG (tyrosine 3-monooxygenase/tryptophan 5-monooxygenase activation protein gamma)
